GO term: D-alanine catabolic process
Species: Pseudomonas aeruginosa PAO1
Database: Gene Ontology annotations
Description: The chemical reactions and pathways resulting in the breakdown of D-alanine.
Identifier: GO:0055130
Synonyms: (2R)-2-aminopropanoic acid catabolic process
Parent terms: is a D-amino acid catabolic process
Aspect: biological process
Evidence codes: IBA biological aspect of ancestor; IEA electronic annotation

Genes annotated directly (3):
- dadA (D-amino acid dehydrogenase small subunit): involved in, IBA; IEA
- PA0656 (HIT family protein): involved in, IBA
- PA5084 (oxidoreductase): involved in, IBA
